Therapeutic Target Database, literature-reported target

Drugs by highest clinical status
Preclinical: ATL-1101
Investigative: AG 1024 (inhibitor); PQ401 (inhibitor); GSK1511931 (inhibitor); AZD3463 (inhibitor); GSK-1838705A (inhibitor)

Function: Binds IGF1 with high affinity and IGF2 and insulin (INS) with a lower affinity. The activated IGF1R is involved in cell growth and survival control. IGF1R is crucial for tumor transformation and survival of malignant cell. Ligand binding activates the receptor kinase, leading to receptor autophosphorylation, and tyrosines phosphorylation of multiple substrates, that function as signaling adapter proteins including, the insulin-receptor substrates (IRS1/2), Shc and 14-3-3 proteins. Phosphorylation of IRSs proteins lead to the activation of two main signaling pathways: the PI3K-AKT/PKB pathway and the Ras-MAPK pathway. The result of activating the MAPK pathway is increased cellular proliferation, whereas activating the PI3K pathway inhibits apoptosis and stimulates protein synthesis. Phosphorylated IRS1 can activate the 85 kDa regulatory subunit of PI3K (PIK3R1), leading to activation of several downstream substrates, including protein AKT/PKB. AKT phosphorylation, in turn, enhances protein synthesis through mTOR activation and triggers the antiapoptotic effects of IGFIR through phosphorylation and inactivation of BAD. In parallel to PI3K-driven signaling, recruitment of Grb2/SOS by phosphorylated IRS1 or Shc leads to recruitment of Ras and activation of the ras-MAPK pathway. In addition to these two main signaling pathways IGF1R signals also through the Janus kinase/signal transducer and activator of transcription pathway (JAK/STAT). Phosphorylation of JAK proteins can lead to phosphorylation/activation of signal transducers and activators of transcription (STAT) proteins. In particular activation of STAT3, may be essential for the transforming activity of IGF1R. The JAK/STAT pathway activates gene transcription and may be responsible for the transforming activity. JNK kinases can also be activated by the IGF1R. IGF1 exerts inhibiting activities on JNK activation via phosphorylation and inhibition of MAP3K5/ASK1, which is able to directly associate with the IGF1R. Receptor tyrosine kinase which mediates actions of insulin-like growth factor 1 (IGF1).
EC number: EC 2.7.10.1
Class: mRNA target
Synonyms: Type 1 insulin-like growth factor receptor (mRNA); Insulin-like growth factor 1 receptor (mRNA); IGF-IR (mRNA); IGF-I receptor (mRNA); IGF-1R (mRNA); IGF-1 receptor (mRNA); CD221 antigen (mRNA); CD221 (mRNA)
Gene: IGF1R
Target: IGF1R messenger RNA (IGF1R mRNA)
